Organism: Homo sapiens
Source: Harmonizome dataset TISSUES Text-mining Tissue Protein Expression Evidence Scores
Set type: tissue
Association: protein-tissue associations from automated text-mining of biomedical literature
Measurement: association by text-mining

Genes (841):
NGF TH PNMT DBH CHGA PENK CHGB CASP3 ADCYAP1 SCG2 NPY SYT1 NSF JUN AKT1 NGFR CREB1 RAB3A CHRNA4 BAX STXBP1 FOS VGF KNG1 POMC
CALM3 CALM2 CALM1 CGB7 CGB5 CGB3 CGB8 NPS SYP BDNF SRC STX1A RPH3A RET STMN2 FGF2 SDHB INS SDHD VAMP2 ZHX2 SLC18A2 SNAP23 ACHE SCIN
SYT7 EGR1 NAPA ADM PDYN VAPA DDC SOD2 PLCG1 MAPK8 SYT4 FGF1 GDNF FRS2 CDC42 DNAH8 APP TAC1 NTF3 CHAT NTRK1 GAP43 TMEM127 HTT SLC18A3
PGLS VIP MAPT GRB2 HRAS YME1L1 CDK5 NTS SLC6A2 ANXA7 PARP1 CAT GSK3B SDHC BCL2L1 NFE2L2 RAC3 RAC1 CPE MAPK3 ADCY2 MAOB CRH CPA6 RAB3C
SST P2RX2 MAOA SNAP25 MAP2 CASP9 HMOX1 ANXA2 TP53 DNAJC5 P2RY2 PSEN1 GPX1 GCG ODC1 CPB1 MAPK14 FEZ1 UNC13A NPPA ARF6 GAL NISCH GPX4 SNAPIN
GPX5 IGF1 PTPN11 KCNMA1 RAB27A NEUROD6 SYN1 PLD2 REST PTPA ANXA5 NCS1 PPY ENO2 PLEK NF1 PAM RAB35 SLC8A1 ATP2B3 NR3C1 DNM1 TUBA1A CALCA CRK
BCL2 CNTF PLA2G1B SYTL4 RPS6KA3 ASCL1 RCAN1 MAPK9 CAST IGKV1-17 RAB3B NPR1 HSPA4 PXN GUCY2C MYO5A MGAM SYT9 KIDINS220 SCAMP2 PSMC6 BCHE NTF4 EDDM3B PLD1
CTSB MAP4 PTPRF GSN RGS20 ARF3 HSP90AA1 MAP1B RASA1 ACAP2 BACE1 VAMP4 PTPRD RAP2B DOK5 PTPN12 RAB1B SAR1A FURIN ATP2B2 HIF1A JAKMIP3 PHOX2A PYY FGFR1
MARCKS NRXN1 CASP8 EGFR REN BCL2L11 SMPD2 FN1 MYRIP SP1 SNCA ACTG1 GCLC RIMS1 SCG5 ACTB NEFL WNT1 PLEKHM2 TRAF3 MRGPRX1 DRD2 RAB36 PTPN3 MAFK
ARAP3 UNC13B DNM2 ST8SIA2 PSEN2 PTK2B PPFIA4 HAP1 DES RAC2 EPAS1 GSTA4 WASL RAB3D TNF SDHAF2 JAKMIP2 DDIT3 GSTA3 TBC1D2B RAB41 SH2B1 MCF2 CCND1 ANXA6
ATF6 PRMT1 PTS NPPC ESR1 TYRO3 GSTA2 RRAS2 TAT GSTA1 MTOR BECN1 SCG3 SYT2 TFRC SPR MAPK11 OPRM1 STAT3 IL6 PRNP GCH1 S100A1 MAP2K4 ADORA2A
CASP2 COMT PI3 PNPLA6 AIFM1 PLAT NDUFB11 CDH2 NEXMIF PRDM4 BTG2 CDC42BPA SLC16A5 ALB RAP1GAP MAP3K5 NEFM CAMSAP1 CDKN1A GAPDH RND1 DECR1 APBB1 MYLK ADGRL2
CAPS2 MAPKAPK3 SPRY1 JUND GRIN1 ATF4 STX6 STMN3 KTN1 PCSK2 ITPR3 NCAM1 INSR RUFY2 EGR4 ARF1 YKT6 RB1 CARD17P IRS1 RAB40AL GSR DNTT ATP2A3 NRTN
FYN GRP FEZ2 DDIT4 EXO1 RASGRF1 AVP TXN CAMK2B TF ALPP ERN1 TNK2 TRPC1 ITPR1 RALA CTSD CADPS CREM RAB1A CSN1S1 RAPGEF3 ALPG ALPL AMPH
RAB33A ZNRF2 MYPOP TEK GAS7 TMOD2 THY1 CTSL RRAS GFAP FKBP1A SHB GNAS MAP2K1 RPL4 MAP2K2 XBP1 VAMP3 EPB41L1 CAMK2G MAP3K13 ZFYVE27 MYO6 SHC3 GALR2
RIMS3 CDK20 RUSC2 RALB PAK3 PTGS2 SH3RF1 SLC30A3 FGFR2 MAP3K12 ARHGEF7 CABP5 GNA15 KCNA2 MYCN ARHGAP18 GLB1 ANXA4 SLC32A1 GNA11 MAX VAMP1 RTN1 ACE ATXN10
SYN2 NME2 CGREF1 THAP1 DUSP6 STARD13 CREBBP MLPH MAGED1 SYT5 MBP UBP1 DOC2B SYT17 ERP29 LGALS4 ELAVL4 CACNA1H IFRD1 SUCLG2 ATP2B1 DRC5 DAP PCSK1N METRNL
PCSK1 RND2 RYR1 MBTPS1 ACO2 PRLH SCAMP1 FOXM1 PSAP WBP1L SRRM1 TGFB1 EIF2S1 NFKBIA MAP3K11 CABP1 CDK4 PRKCI RAPGEF1 MAPKAPK2 NME3 ARHGAP17 EIF2AK3 NGB KEAP1
RTN4 DENND5A RAB2A SYNGR2 PFKL SCTR UCN2 STXBP5 QDPR ZNF345 DPYSL2 RIMS2 ATXN2 DISC1 BTG3 NRSN2 GAD2 PHOX2B ZFP36 SYN3 ATCAY DYRK1A BEX3 SYBU NAPG
INSM1 HSPA9 GNB5 RASGRP1 TRH ZBTB3 ID3 STXBP2 HSPA8 EHMT1 DMD ITCH ALOX5 CAMK1 ADGRL1 RAB13 SDHA HDAC9 ANXA1 MAGEH1 SLC11A2 JAK2 GALR1 TSNAX CSK
HTR3A USE1 IL1B FOXO6 MAG BDKRB2 PLG TTLL7 TM9SF1 CYP11B2 CALR RALGPS2 NDN MAPK1 MSN KPTN NGEF RSU1 SDF4 CYSLTR2 SERPINB1 RAB43 SYF2 STMN1 GIPC1
MAP2K6 TMOD1 LEP IAPP SNPH ESR2 ZNRF1 SULT2A1 MGST1 SAC3D1 LRPAP1 PRAG1 SCN3A NES ALDH2 CRLF3 GAST IL1RAPL1 PTEN CALB1 MAP3K9 DHCR24 ZSCAN10 RAB3GAP1 PI4KB
RPIA INPP5J CPLX2 CARTPT EDN1 ELANE TRPC5 SH3RF2 MTO1 MARK3 FOSL2 NME4 HRH1 RAB6A CACNA1S VIPR1 L1CAM NFAT5 GPER1 ENTPD2 CA2 MYO1A HAND2 GLG1 DVL1
TRPC6 PCSK6 RBMS1 BTG4 CPLX1 ARHGAP35 S100Z NEFH CACNA1B DPYS NTRK2 TPM1 NDRG4 PLA2G15 TOB2 ERBB4 TPH1 VCL GPSM1 KIF2A STX7 LDLR ADRA2B FOSL1 CBS
TET1 SERPINA4 ITGB1 PRDX5 PLCL1 C1QBP RGS7 MEN1 NRGN ROCK1 P2RX1 GJD2 PRL GNAQ GFRA4 STIM1 MAZ ADNP ADA ADCY6 CTSS CNPY2 SEPTIN5 CBLN2 NGDN
ENPP3 KLC2 GPR162 TFAP2A RPS6 RGS12 GFRA1 RGS4 DAG1 DPYSL3 EEF2 LIMK1 FGFR3 PKN1 ADK KCNC1 EXOC7 BAG1 RND3 KIF1B NRG1 RGS14 CALD1 NNAT ITGA2
NPFF GRK2 LEPR RAPGEF4 CDK16 CRADD ADRA1A SMN2 RPS6KB1 HSD3B1 SIRT1 UBE2K CALN1 GALR3 NUMB GNG3 SHC1 HIF3A HDC CDNF CDK2 HSPA5 CAMSAP3 RUNDC3A SCN8A
IARS1 STK17B EIF4EBP1 KRAS KLF10 NEUROD1 MIR212 NPR3 BANF1 WNT3A MAP3K10 AKR1B1 SYNC CACNA1G TP53BP2 RIMS4 HTR3B DTNB DMXL2 KCNIP3 MIRLET7E ADRA2A ZDHHC2 CBLN1 G6PD
SYT3 STAP2 EIF4E SGCZ GSTM2 ARFIP2 DUSP8 HES1 RHOQ SDK2 PRKN SVOP PAK1 PTPRR RASD1 RPL19 TPH2 RASA2 CCDC27 SCFD1 DOK6 GABBR1 ITSN1 PRDX6 PCNA
AKR1A1 SEZ6 SUB1 PDLIM5 MVP SLC16A13 MAP2K7 RBFOX3 RBL1 PRPSAP1 ERBB3 B3GAT1 HK1 IL1A EXOC3 STON2 IGF2 ACP3 ADO CSDC2 SOX10 HERC3 CDK1 COX7C INSRR
CLCN3 CORT ID2 CRHR1 STAT1 IQGAP3 PPARG SLC8A2 MYO7A EGR3 FRK PLXNB2 RCAN2 EDN2 SDCBP SSTR1 KLK6 CDKN2C ZFAND2A MICALL2 OPTN NEU3 TRPC7 APIP SIAH1
PLA2G3 SRF COIL RAB8A TLE3 STMN4 PCMT1 PTGDS B9D1 CDK5R1 RIPK4 SSH2 STXBP5L TSPO MYLIP BMP4 GRIA2 HOMER1 VSNL1 ADRB2 ATF3 CACYBP BNIP2 PHYHIP DGKH
IGLC3 PSD GNA14 PIK3C2G KCNJ11 MIR4315-1 MIR4315-2 QPCT SLC17A9 XPNPEP3 SRGN PALM PACSIN3 RPS27 SV2A PDSS1 SLC3A2 MRGPRX2 SCN11A CBLN4 CLTC TLE2 XPNPEP2 PEBP1 DBI
NLRP4 VTI1B OPN5 SV2C RAB3IL1 ATP6V0A1 EMP3 PCP4 CHRNB4 NACA3P SLC25A16 AKT3 ADGRL3 PHF12 ENPP1 GABRG2

Gene set: adrenal medulla
The inner, reddish-brown portion of the adrenal glands that synthesizes, stores, and releases epinephrine and norepinephrine. (BRENDA Tissue and Enzyme Source Ontology, BTO_0000049)
